Plant Extracts
Homo sapiens, Harmonizome dataset CTD Gene-Chemical Interactions

Link: http://ctdbase.org/detail.go?type=chem&acc=D010936
Set type: chemical
Association: gene-chemical associations by manual literature curation
Measurement: association by literature curation

Genes (271):
ABCB1 ABCC1 ABCC2 ACHE ACTA2 ADIPOQ AFP AGT AGTRAP AHR AKT1 AKT2 ALPL ALPP ANXA5 APLN APP AR ATF6 BAD BAK1 BAX BCHE BCL2 BCL2L1
BDNF BGLAP BID BIRC2 BIRC3 BIRC5 BMI1 CALB1 CALCA CASP2 CASP3 CASP6 CASP7 CASP8 CASP9 CAT CCKAR CCL17 CCL2 CCL5 CCNA2 CCND1 CCNE1 CCR3 CD36
CD40 CD80 CD86 CDH1 CDH2 CDK2 CDK4 CDK6 CDKN1A CDKN1B CEBPA CEBPB CGB3 CHAT CHEK1 CHEK2 CKB CKM CLDN4 COL3A1 CP CPT1A CREB1 CRP CRYZ
CTNNB1 CTSD CXCL5 CXCL8 CYBA CYCS CYP11A1 CYP11B1 CYP17A1 CYP1A1 CYP1A2 CYP1B1 CYP2B6 CYP2C19 CYP2C8 CYP2C9 CYP2D6 CYP2E1 CYP3A4 CYP3A5 DCT DFFA E2F1 EGF EGFR
EIF2AK2 ERBB2 ESR1 ESR2 FABP4 FADD FANCG FAS FASLG FASN FN1 FOS G6PD GCLC GGT1 GLUL GOT1 GPD1 GPT GPX1 GSK3B GSR GSTA1 GSTA2 GSTA3
GSTA4 GSTM1 GSTM2 GSTP1 GUSB H2AX HBA1 HDAC1 HEXA HEXB HIF1A HMOX1 HRAS HSD3B1 HSPA5 HTR2C ICAM1 IFNG IGF1 IL10 IL13 IL17A IL1A IL1B IL2
IL22 IL4 IL5 IL6 ILK INSR IRS1 IRS2 JUN KEAP1 KLF5 KLK3 KRT18 LEP LIPE LPL MAOA MAOB MAP2K1 MAP2K2 MAP3K5 MAPK1 MAPK3 MAPK8 MAPK9
MC1R MCL1 MFGE8 MITF MMP2 MMP9 MPO MTOR MYC MYD88 NAIP NCF1 NFE2L2 NFKB1 NFKBIA NOS1 NOS2 NOS3 NOX4 NPPB NQO1 NR1I2 NR1I3 NR3C1 NTRK2
ODC1 OPRK1 PARP1 PCK2 PCNA PDX1 PECAM1 PLAU PNPLA2 POU5F1 PPARA PPARG PRKD1 PTGS1 PTGS2 PTPN1 RAF1 RB1 RBL1 RELA RPS6 SHC1 SIRT1 SKP2 SLC22A1
SLC22A12 SLC22A2 SLC22A4 SLC22A5 SLC22A6 SLC2A1 SLC2A2 SLC2A4 SLC2A9 SLC6A2 SLC6A3 SOCS3 SOD1 SOD2 SORD SP1 SRC SRD5A1 SREBF1 STAR STAT1 STAT3 STAT6 SYK TGFA
TGFB1 TJP1 TLR4 TNF TNFRSF10A TNFRSF10B TNFRSF1A TNFSF10 TOP1 TP53 TRADD TRPV1 TXNRD1 TYR TYRP1 UCP2 VCAM1 VEGFA VIM XDH XIAP
